Phenotype: cysteine-type endopeptidase activator activity
Species: Danio rerio
Database: ZFIN single-gene phenotypes, by affected structure or process
Description: Binds to and increases the activity of a cysteine-type endopeptidase.
Identifier: GO:0140608
Parent terms: is a endopeptidase activator activity
Aspect: molecular function

Genes whose perturbation gives this phenotype (1):
- ntn1a (netrin 1a): (increased process quality) y1Tg + MO1-ntn1a ZDB-PUB-140310-1
